# hsa-miR-4639-5p

Organism: Homo sapiens
Source: DIANA-TarBase v9

Targets supported by HITS-CLIP (257):
PAM, TOMM20, TMEM135, BTBD9, PGM3, ARFGEF3, PLCB1, ENSG00000197991, STRN4, KLF12, DYNC1H1, CACNB4, ARHGAP12, RLIM, MARCHF3, ETNK1, LRP1B, SPR, SH3GLB1, CUL1, MSH2, BTBD3, EPM2AIP1, USP15, SLC52A2,
P4HA1, STXBP3, ATL1, TMOD2, NCOR2, ZNF281, CCSER2, RCL1, PIGO, ABL2, BRCA1, DOCK5, U2SURP, VCP, KIF5B, COPB1, RANBP9, ANKRD33B, RBM5, PANK2, LOC128125816, ROCK2, SORL1, EIF3J, CDK14,
YTHDF3, HCN1, RANBP6, CDH18, PA2G4, TNIK, ADRA1B, STRN3, NF1, DHX32, ATG4C, KIF21A, PCDH20, SMARCA5, MCM4, PKP2, PUM1, FUNDC1, OGT, MRTFB, MGAT5, ZBTB16, NNT, S100A10, KIF1A,
AP3S1, ENSG00000285330, RYR2, FBXO3, TMEM87A, MEA1, DGKB, RRM2B, HUWE1, NMT1, CNTN2, KMT5B, ATP2A2, KLHL2, NCOR1, IL6ST, IQSEC1, KHDC4, RIOX1, ZFY, INTS9, GEMIN5, SATB2, ATP11B, DMXL2,
PHIP, NDFIP2, ZFC3H1, DNAJA2, HERC4, MYL12B, GPR158, GASK1B, TSHZ1, RAC1, DLAT, ZBTB37, SYNE1, ABHD13, ATAD2, ADGRB3, GID4, NDUFA8, RNF13, UCHL3, ARL13B, ATG13, ABLIM2, ABHD18, SYT11,
KIF5C, MYBL1, NR2F1, PDZD2, KALRN, SHOC2, RCOR1, TCF12, NPAT, MAGED2, FMC1-LUC7L2, KDM4A, DENND5B, SLC30A1, TENT4A, MB21D2, PSMB4, UBE4A, DLC1, KCTD16, LUC7L2, ZNF626, PCNX1, TMEM165, ACSL4,
ENSG00000256861, UBXN4, DNAJC7, STX5, ATOX1, EIF3A, BIRC6, SUPV3L1, FRY, TMF1, PCK1, DCUN1D4, TBL1XR1, GLCCI1, PLK2, DOCK4, ABCC5, KLF9, CHP1, ETS2, HLF, VIRMA, ATIC, TRPC4AP, ENSG00000257411,
KDM6B, ENSG00000283765, ATP6V1A, EDF1, COPS2, SAMM50, CCDC85A, SEC23B, OXR1, KPNA6, ZNF711, CELSR2, ERMP1, FGF13, PSMD13, FUBP1, SAP18, SKIL, MRS2, ICE1, ARFGEF2, GHITM, MARCHF5, RIMS1, PTPRT,
MED29, ZYG11B, AIFM1, NLGN1, NR3C2, SYNRG, JAK1, SLC4A10, ARL6IP1, TRPS1, YIPF1, ATRX, DIABLO, MTF2, PPFIBP1, NCOA1, MATR3, GGT7, ECPAS, UTP18, MLLT11, PDS5B, WDHD1, PANK3, EP300,
HIPK1, LZTFL1, RNF216, MTOR, YTHDF1, SYNCRIP, GPSM2, NEXMIF, PTPRD, CAB39, PLRG1, DYRK1A, TMEM47, RTRAF, ST18, NCAM2, ATP6V1G2, TMEM33, IRF2BPL, DENND4C, ILRUN, KCNJ2, EIF4G1, TRA2B, MKRN2,
NALCN, KIT, PDCD4, FBXO33, CANX, KIAA0232, ANLN
